Transcription factor: CTCFL (CCCTC-binding factor like)
Species: Homo sapiens
Database: ChEA3 tissue library, fibroblast
Content: genes co-expressed with the factor in samples of this tissue

Co-expressed genes (300):
KIR3DX1, IKZF3, CCDC88B, IYD, C4BPB, REXO1L1P, ATP10B, RP11-307A17.2, ASPA, SPN, GP2, PSPN, TCF23, CLEC7A, NOS1, EYS, MAB21L3, NPFFR1, YWHAQP5, POU2AF1, CFAP97D1, SPATA6L, CCL22, CR1, RP11-536C10.3,
ZNF169, MYLK3, PCDHA4, AC156455.2, ZNF793, PRRG4, RP11-153M7.3, ANKLE1, SLC14A2, GYG2P1, CFAP69, FAM221A, SLC13A5, OPRD1, ZNF382, SDR42E1, RP5-1000K24.2, C2orf81, RDH16, CEACAM22P, TRIM73, KCNJ5, SLFN12L, ZBTB8B, ZNF321P,
CFAP221, CFAP107, HLA-DQB1, HTN1, HRH4, C4orf36, C5AR1, RPS6KL1, HTRA4, KCNV1, MCF2L2, UGT1A1, PDE6A, ESR2, TERB1, GADL1, ONECUT3, KLRD1, NLRP12, FCAR, FAM47E, GGT6, ZNF154, ZNF665, LINC02898,
GIPR, ADGRG2, CCDC122, CFAP92, WNT9B, KCNB1, COL28A1, ZC3H11D, XKR9, MEFV, PTPN7, TAS2R4, RP11-74M13.4, ABCC13, ZNF471, HERC2P8, TRPM8, SERPINA10, ARHGAP15, RNF125, RPS6KA5, AKR1B15, LDHAL6CP, PGM5P2, CYP17A1,
ADGRF1, SACK1F, ANKRD45, SULT2A1, TBC1D27P, DCDC1, SEC14L4, INO80C, OR4A14P, FCRL2, TAF8, ZNF19, TNFRSF9, ACOT11, ZNF843, AC008072.1, UNC80, SCN3B, L2HGDH, SIDT1, VAV1, HERC2P5, CCDC30, EXD1, FAM9C,
TLCD3B, FAM227A, CHRNB4, CDC20B, FBXO15, ACSM2A, TMEM266, MDM4, NCMAP, GLIPR1L2, SPMIP5, BORCS8, ASRGL1, ATP1A4, CCDC27, SIGLEC10, DNAAF1, UGT2A1, MKRN9P, RP11-346I3.2, TSLIG3C, CYP1A2, XKR5, CA5A, SRARP,
RP1L1, TMEM105, SLC19A3, MDS2, UNC13C, SH2D3A, SLC47A1, CCDC125, WDR97, STMND1, GOLGA2P5, MZB1, NIBAN3, LRG1, MAP4K1, TMC2, SLC36A2, STK33, RP11-551L14.4, HAMP, EPB41L4A, KCNA7, FAM153B, TOGARAM2, RP11-484L7.2,
LAIR1, TESPA1, MRLN, ABCA13, ERVW-1, AP002962.1, MYO1F, AC063976.7, PTCHD1, SPACA6, PRR19, CD22, ZNF506, HSH2D, FRMPD3, CRX, TCAF2, TTYH1, FRRS1L, RP11-231P20.2, ANKRD36BP2, ARL11, LPO, RASSF6, ADIPOQ,
IL10, LILRA6, TRPM6, PINLYP, STRC, RNFT2, HELB, TBC1D32, RP1-274L7.4, AC110926.4, KCNK3, ZNF785, RP11-583F2.1, GNG7, AC016712.1, ACKR2, CTC-281F24.3, ZNF713, SNTN, ETF1P2, ZNF674, ABHD1, ZC3H12D, RP11-402K9.1, FCN1,
SLC26A8, NOTCH4, AL353898.1, CHST6, DRC8, ANXA13, TPH2, STAC2, TTC7B, USP49, ZDHHC8BP, CA6, RP11-586D19.1, RP11-486A14.1, DGKB, NR5A2, MTRFR, RP11-382D8.5, CD84, Z97634.3, MAST1, PLEKHD1, RPH3A, VWA5B1, TRAPPC3L,
AL023806.1, MYORG, C6orf141, ZNF556, FBXO24, DNAH7, MTCO1P25, RP11-58E21.1, RP11-362F19.2, GABPB2, GPR12, ALOX12P2, AC008565.1, ANKUB1, PPP5D1P, CACNB4, BCAS1, FAM228B, RP11-1348G14.1, XRCC2, CYP46A1, KIF6, GPR82, CNKSR3, ZNF670-ZNF695,
RP11-566K19.12, KCTD19, EPPIN, GNRHR2, CATSPERG, SLC52A1, CIROZ, MPV17L, DMC1, ZBTB25, NPHS1, CACNG8, RP11-10O17.1, SCN11A, NTRK3, RP11-308D16.2, MANSC1, PKD1L2, CLMN, ZNF383, XPNPEP3, NIM1K, TRIM58, IGFL4, PIGR
